Organism: Homo sapiens
Source: TFLink, small- and large-scale evidence (part 5 of 5)

Targets, continued:
SPINK8, SPINK9, SPINT1, SPINT2, SPINT3, SPIRE1, SPIRE2, SPMAP2, SPMAP2L, SPMIP10, SPMIP11, SPMIP2, SPMIP3, SPMIP4, SPMIP6, SPMIP7, SPMIP8, SPN, SPNS1, SPNS2, SPNS3, SPO11, SPOCD1, SPOCK1, SPOCK2,
SPOCK3, SPON1, SPON2, SPOP, SPOPL, SPOUT1, SPP1, SPPL2A, SPPL2B, SPPL3, SPR, SPRED1, SPRED2, SPRED3, SPRING, SPRR2A, SPRR2B, SPRR2D, SPRR3, SPRR4, SPRTN, SPRY1, SPRY2, SPRY3, SPRY4,
SPRYD3, SPRYD4, SPRYD7, SPSB1, SPSB2, SPSB3, SPSB4, SPTA1, SPTAN1, SPTB, SPTBN1, SPTBN2, SPTBN4, SPTBN5, SPTLC1, SPTLC2, SPTLC3, SPTSSA, SPTSSB, SPTY2D1, SPX, SPZ1, SQLE, SQOR, SQSTM1,
SRA1, SRBD1, SRC, SRCAP, SRCIN1, SRD5A1, SRD5A2, SRD5A3, SREBF1, SREBF2, SREK1, SREK1IP1, SRF, SRFBP1, SRGAP1, SRGAP2, SRGAP2B, SRGAP2C, SRGAP3, SRGN, SRI, SRL, SRM, SRMS, SRP14,
SRP19, SRP54, SRP68, SRP72, SRP9, SRPK1, SRPK2, SRPK3, SRPRA, SRPRB, SRPX, SRPX2, SRR, SRRD, SRRM1, SRRM2, SRRM3, SRRM4, SRRM5, SRRT, SRSF1, SRSF10, SRSF11, SRSF12, SRSF2,
SRSF3, SRSF4, SRSF5, SRSF6, SRSF7, SRSF8, SRSF9, SRXN1, SS18, SS18L1, SS18L2, SSB, SSBP1, SSBP2, SSBP3, SSBP4, SSC4D, SSC5D, SSH1, SSH2, SSH3, SSMEM1, SSNA1, SSPN, SSPOP,
SSR1, SSR2, SSR3, SSR4, SSRP1, SST, SSTR1, SSTR2, SSTR3, SSTR4, SSTR5, SSU72, SSUH2, SSX2IP, SSX3, SSX5, ST13, ST14, ST18, ST20, ST3GAL1, ST3GAL2, ST3GAL3, ST3GAL4, ST3GAL5,
ST3GAL6, ST6GAL1, ST6GAL2, ST6GALNAC1, ST6GALNAC2, ST6GALNAC3, ST6GALNAC4, ST6GALNAC5, ST6GALNAC6, ST7, ST7L, ST8SIA1, ST8SIA2, ST8SIA3, ST8SIA4, ST8SIA5, ST8SIA6, STAB1, STAB2, STAC, STAC2, STAC3, STAG1, STAG2, STAG3,
STAM, STAM2, STAMBP, STAMBPL1, STAP1, STAP2, STAR, STARD10, STARD13, STARD3, STARD3NL, STARD4, STARD5, STARD6, STARD7, STARD8, STARD9, STAT1, STAT2, STAT3, STAT4, STAT5A, STAT5B, STAT6, STATH,
STAU1, STAU2, STBD1, STC1, STC2, STEAP1, STEAP1B, STEAP2, STEAP3, STEAP4, STEEP1, STIL, STIM1, STIM2, STIMATE, STIMATE-MUSTN1, STING1, STIP1, STK10, STK11, STK11IP, STK16, STK17A, STK17B, STK24,
STK25, STK26, STK3, STK32A, STK32B, STK32C, STK33, STK35, STK36, STK38, STK38L, STK39, STK4, STK40, STKLD1, STMN1, STMN2, STMN3, STMN4, STMND1, STMP1, STN1, STOM, STOML1, STOML2,
STOML3, STON1, STON2, STOX1, STOX2, STPG1, STPG2, STPG3, STPG4, STRA6, STRA8, STRADA, STRADB, STRAP, STRBP, STRC, STRIP1, STRIP2, STRN, STRN3, STRN4, STS, STT3A, STT3B, STUB1,
STUM, STX10, STX11, STX12, STX16, STX16-NPEPL1, STX17, STX18, STX19, STX1A, STX1B, STX2, STX3, STX4, STX5, STX6, STX7, STX8, STXBP1, STXBP2, STXBP3, STXBP4, STXBP5, STXBP5L, STXBP6,
STYK1, STYX, STYXL1, STYXL2, SUB1, SUCLA2, SUCLG1, SUCLG2, SUCNR1, SUCO, SUDS3, SUFU, SUGCT, SUGP1, SUGP2, SUGT1, SULF1, SULF2, SULT1A1, SULT1A2, SULT1B1, SULT1C2, SULT1C4, SULT1E1, SULT2A1,
SULT2B1, SULT4A1, SULT6B1, SUMF1, SUMF2, SUMO1, SUMO2, SUMO3, SUN1, SUN2, SUN3, SUN5, SUOX, SUPT16H, SUPT20H, SUPT3H, SUPT4H1, SUPT5H, SUPT6H, SUPT7L, SUPV3L1, SURF1, SURF2, SURF4, SURF6,
SUSD1, SUSD2, SUSD3, SUSD4, SUSD5, SUSD6, SUV39H1, SUV39H2, SUZ12, SV2A, SV2B, SV2C, SVBP, SVEP1, SVIL, SVIP, SVOP, SVOPL, SWAP70, SWI5, SWSAP1, SWT1, SYAP1, SYBU, SYCE1,
SYCE1L, SYCE2, SYCE3, SYCN, SYCP1, SYCP2, SYCP2L, SYCP3, SYDE1, SYDE2, SYF2, SYK, SYMPK, SYN1, SYN2, SYN3, SYNC, SYNCRIP, SYNDIG1, SYNDIG1L, SYNE1, SYNE2, SYNE3, SYNE4, SYNGAP1,
SYNGR1, SYNGR2, SYNGR3, SYNGR4, SYNJ1, SYNJ2, SYNJ2BP, SYNJ2BP-COX16, SYNM, SYNPO, SYNPO2, SYNPO2L, SYNPR, SYNRG, SYP, SYPL1, SYPL2, SYS1, SYS1-DBNDD2, SYT1, SYT10, SYT11, SYT12, SYT13, SYT14,
SYT15, SYT16, SYT17, SYT2, SYT3, SYT4, SYT5, SYT6, SYT7, SYT8, SYT9, SYTL1, SYTL2, SYTL3, SYTL4, SYTL5, SYVN1, SZRD1, SZT2, TAAR2, TAAR6, TAB1, TAB2, TAB3, TAC1,
TAC3, TAC4, TACC1, TACC2, TACC3, TACO1, TACR1, TACR2, TACR3, TACSTD2, TADA1, TADA2B, TADA3, TAF1, TAF10, TAF11, TAF12, TAF13, TAF15, TAF1A, TAF1B, TAF1C, TAF1D, TAF2, TAF3,
TAF4, TAF4B, TAF5, TAF5L, TAF6, TAF6L, TAF7, TAF8, TAF9, TAF9B, TAFA1, TAFA2, TAFA3, TAFA4, TAFA5, TAFAZZIN, TAGAP, TAGLN, TAGLN2, TAGLN3, TAL1, TALDO1, TAMALIN, TAMM41, TANC1,
TANC2, TANGO2, TANGO6, TANK, TAOK1, TAOK2, TAOK3, TAP1, TAP2, TAPBP, TAPBPL, TAPT1, TARBP1, TARBP2, TARDBP, TARM1, TARS1, TARS2, TARS3, TAS1R1, TAS1R3, TAS2R1, TAS2R14, TAS2R40, TAS2R7,
TASL, TASOR, TASOR2, TASP1, TATDN1, TATDN2, TATDN3, TAX1BP1, TAX1BP3, TBATA, TBC1D1, TBC1D10A, TBC1D10B, TBC1D10C, TBC1D12, TBC1D13, TBC1D14, TBC1D15, TBC1D16, TBC1D17, TBC1D19, TBC1D2, TBC1D20, TBC1D21, TBC1D22A,
TBC1D22B, TBC1D23, TBC1D24, TBC1D25, TBC1D28, TBC1D2B, TBC1D30, TBC1D31, TBC1D32, TBC1D3H, TBC1D4, TBC1D5, TBC1D7, TBC1D8, TBC1D8B, TBC1D9, TBC1D9B, TBCA, TBCB, TBCC, TBCCD1, TBCD, TBCE, TBCEL, TBCK,
TBK1, TBKBP1, TBL1X, TBL1XR1, TBL1Y, TBL2, TBL3, TBP, TBPL1, TBPL2, TBR1, TBX1, TBX10, TBX15, TBX18, TBX19, TBX2, TBX20, TBX21, TBX3, TBX4, TBX6, TBXA2R, TBXAS1, TBXT,
TC2N, TCAF1, TCAF2, TCAF2C, TCAIM, TCAP, TCEA1, TCEA2, TCEA3, TCEAL1, TCEAL2, TCEAL3, TCEAL4, TCEAL7, TCEAL8, TCEAL9, TCEANC, TCEANC2, TCERG1, TCERG1L, TCF12, TCF15, TCF19, TCF20, TCF21,
TCF23, TCF24, TCF25, TCF3, TCF4, TCF7, TCF7L1, TCF7L2, TCFL5, TCHP, TCIM, TCIRG1, TCL1A, TCN1, TCN2, TCOF1, TCP1, TCP11, TCP11L1, TCP11L2, TCTA, TCTN1, TCTN2, TCTN3, TDG,
TDH, TDO2, TDP1, TDP2, TDRD10, TDRD3, TDRD5, TDRD6, TDRD7, TDRD9, TDRKH, TDRP, TEAD1, TEAD2, TEAD3, TEAD4, TEC, TECPR1, TECPR2, TECR, TECTA, TECTB, TEDC1, TEDC2, TEDDM1,
TEF, TEFM, TEK, TEKT1, TEKT2, TEKT3, TEKT4, TEKT5, TEKTIP1, TELO2, TEN1, TENM1, TENM2, TENM3, TENM4, TENT2, TENT4A, TENT4B, TENT5A, TENT5B, TENT5C, TENT5D, TEP1, TEPSIN, TERB1,
TERB2, TERF1, TERF2, TERF2IP, TERT, TES, TESC, TESK1, TESK2, TESMIN, TESPA1, TET1, TET2, TET3, TEX10, TEX101, TEX11, TEX12, TEX14, TEX15, TEX19, TEX2, TEX22, TEX26, TEX261,
TEX264, TEX28, TEX30, TEX36, TEX38, TEX44, TEX46, TEX47, TEX48, TEX53, TEX54, TEX55, TEX56P, TEX9, TF, TFAM, TFAP2A, TFAP2B, TFAP2C, TFAP2D, TFAP2E, TFAP4, TFB1M, TFB2M, TFCP2,
TFCP2L1, TFDP1, TFDP2, TFE3, TFEB, TFEC, TFF1, TFF3, TFG, TFIP11, TFPI, TFPI2, TFPT, TFR2, TFRC, TG, TGDS, TGFA, TGFB1, TGFB1I1, TGFB2, TGFB3, TGFBI, TGFBR1, TGFBR2,
TGFBR3, TGFBR3L, TGFBRAP1, TGIF1, TGIF2, TGIF2-RAB5IF, TGM1, TGM2, TGM4, TGM5, TGM7, TGOLN2, TGS1, TH, THADA, THAP1, THAP10, THAP11, THAP12, THAP2, THAP3, THAP4, THAP5, THAP6, THAP7,
THAP8, THAP9, THBD, THBS1, THBS2, THBS3, THBS4, THEM4, THEM5, THEM6, THEMIS2, THG1L, THNSL1, THNSL2, THOC1, THOC2, THOC3, THOC5, THOC6, THOC7, THOP1, THPO, THRA, THRAP3, THRB,
THRSP, THSD1, THSD4, THSD7A, THSD7B, THSD8, THTPA, THUMPD1, THUMPD2, THUMPD3, THY1, THYN1, TIA1, TIAL1, TIAM1, TIAM2, TICAM1, TICAM2, TICRR, TIE1, TIFA, TIFAB, TIGAR, TIGD1, TIGD2,
TIGD3, TIGD4, TIGD5, TIGD6, TIGD7, TIGIT, TIMCC, TIMD4, TIMELESS, TIMM10, TIMM10B, TIMM13, TIMM17A, TIMM17B, TIMM21, TIMM22, TIMM23, TIMM23B, TIMM29, TIMM44, TIMM50, TIMM8A, TIMM8B, TIMM9, TIMMDC1,
TIMP1, TIMP2, TIMP3, TIMP4, TINAG, TINAGL1, TINCR, TINF2, TIPARP, TIPE1, TIPE2, TIPE3, TIPIN, TIPRL, TIRAP, TJAP1, TJP1, TJP2, TJP3, TK1, TK2, TKFC, TKT, TKTL1, TKTL2,
TLCD1, TLCD2, TLCD3A, TLCD3B, TLCD4, TLCD4-RWDD3, TLCD5, TLDC2, TLE1, TLE2, TLE3, TLE4, TLE5, TLE6, TLK1, TLK2, TLL1, TLL2, TLN1, TLN2, TLNRD1, TLR1, TLR10, TLR2, TLR3,
TLR4, TLR5, TLR6, TLR8, TLR9, TLX1, TLX2, TLX3, TM2D1, TM2D2, TM2D3, TM4SF1, TM4SF18, TM4SF19, TM4SF20, TM4SF4, TM4SF5, TM6SF1, TM6SF2, TM7SF2, TM7SF3, TM9SF1, TM9SF2, TM9SF3, TM9SF4,
TMA16, TMA7, TMBIM1, TMBIM4, TMBIM6, TMC1, TMC2, TMC3, TMC4, TMC5, TMC6, TMC7, TMC8, TMCC1, TMCC2, TMCC3, TMCO1, TMCO2, TMCO4, TMCO5A, TMCO6, TMED1, TMED10, TMED2, TMED3,
TMED4, TMED5, TMED7, TMED8, TMED9, TMEFF1, TMEFF2, TMEM100, TMEM101, TMEM102, TMEM105, TMEM106A, TMEM106B, TMEM106C, TMEM107, TMEM108, TMEM109, TMEM11, TMEM114, TMEM115, TMEM116, TMEM117, TMEM119, TMEM120A, TMEM120B,
TMEM121, TMEM121B, TMEM123, TMEM125, TMEM126A, TMEM126B, TMEM127, TMEM128, TMEM129, TMEM130, TMEM131, TMEM131L, TMEM132A, TMEM132B, TMEM132C, TMEM132D, TMEM132E, TMEM134, TMEM135, TMEM138, TMEM139, TMEM140, TMEM141, TMEM143, TMEM144,
TMEM145, TMEM147, TMEM14A, TMEM14B, TMEM14C, TMEM150A, TMEM150B, TMEM150C, TMEM151A, TMEM151B, TMEM154, TMEM156, TMEM158, TMEM160, TMEM161A, TMEM161B, TMEM163, TMEM164, TMEM165, TMEM167A, TMEM167B, TMEM168, TMEM169, TMEM17, TMEM170A,
TMEM170B, TMEM171, TMEM174, TMEM175, TMEM176A, TMEM176B, TMEM177, TMEM178A, TMEM178B, TMEM179, TMEM179B, TMEM18, TMEM181, TMEM182, TMEM183A, TMEM184A, TMEM184B, TMEM184C, TMEM185A, TMEM185B, TMEM186, TMEM187, TMEM190, TMEM191B, TMEM191C,
TMEM192, TMEM196, TMEM198, TMEM200A, TMEM200B, TMEM200C, TMEM201, TMEM202, TMEM203, TMEM204, TMEM205, TMEM207, TMEM208, TMEM209, TMEM210, TMEM212, TMEM214, TMEM215, TMEM216, TMEM217, TMEM218, TMEM219, TMEM220, TMEM221, TMEM222,
TMEM223, TMEM225, TMEM229A, TMEM229B, TMEM230, TMEM231, TMEM232, TMEM233, TMEM234, TMEM235, TMEM237, TMEM238, TMEM238L, TMEM239, TMEM240, TMEM242, TMEM243, TMEM244, TMEM245, TMEM247, TMEM248, TMEM25, TMEM250, TMEM252, TMEM253,
TMEM254, TMEM255A, TMEM255B, TMEM256, TMEM256-PLSCR3, TMEM258, TMEM259, TMEM26, TMEM260, TMEM263, TMEM265, TMEM266, TMEM267, TMEM268, TMEM269, TMEM270, TMEM271, TMEM272, TMEM273, TMEM275, TMEM278, TMEM33, TMEM35A, TMEM35B, TMEM37,
TMEM38A, TMEM38B, TMEM39A, TMEM39B, TMEM40, TMEM41A, TMEM41B, TMEM42, TMEM43, TMEM44, TMEM45A, TMEM45B, TMEM47, TMEM50A, TMEM50B, TMEM51, TMEM52, TMEM52B, TMEM53, TMEM54, TMEM59, TMEM59L, TMEM60, TMEM61, TMEM62,
TMEM63A, TMEM63B, TMEM63C, TMEM64, TMEM65, TMEM67, TMEM68, TMEM69, TMEM70, TMEM71, TMEM72, TMEM74, TMEM74B, TMEM78, TMEM79, TMEM80, TMEM82, TMEM86A, TMEM86B, TMEM87A, TMEM87B, TMEM88, TMEM8B, TMEM9, TMEM91,
TMEM92, TMEM94, TMEM95, TMEM97, TMEM98, TMEM9B, TMF1, TMIE, TMIGD1, TMIGD3, TMLHE, TMOD1, TMOD2, TMOD3, TMOD4, TMPO, TMPPE, TMPRSS11A, TMPRSS11B, TMPRSS11D, TMPRSS11F, TMPRSS13, TMPRSS15, TMPRSS2, TMPRSS3,
TMPRSS4, TMPRSS6, TMPRSS7, TMPRSS9, TMSB10, TMSB15A, TMSB15B, TMSB4X, TMT1A, TMT1B, TMTC1, TMTC2, TMTC3, TMTC4, TMUB1, TMUB2, TMX1, TMX2, TMX3, TMX4, TNC, TNF, TNFAIP1, TNFAIP2, TNFAIP3,
TNFAIP6, TNFAIP8, TNFRSF10A, TNFRSF10B, TNFRSF10C, TNFRSF10D, TNFRSF11A, TNFRSF11B, TNFRSF12A, TNFRSF13B, TNFRSF13C, TNFRSF14, TNFRSF17, TNFRSF18, TNFRSF19, TNFRSF1A, TNFRSF1B, TNFRSF21, TNFRSF25, TNFRSF4, TNFRSF6B, TNFRSF8, TNFRSF9, TNFSF10, TNFSF11,
TNFSF12, TNFSF13, TNFSF13B, TNFSF14, TNFSF15, TNFSF18, TNFSF4, TNFSF8, TNFSF9, TNIK, TNIP1, TNIP2, TNIP3, TNK1, TNK2, TNKS, TNKS2, TNN, TNNC1, TNNC2, TNNI2, TNNI3, TNNI3K, TNNT1, TNNT2,
TNNT3, TNP1, TNPO1, TNPO2, TNPO3, TNR, TNRC18, TNRC6A, TNRC6B, TNRC6C, TNS1, TNS2, TNS3, TNS4, TNXB, TOB1, TOB2, TOE1, TOGARAM1, TOGARAM2, TOLLIP, TOM1, TOM1L1, TOM1L2, TOMM20,
TOMM20L, TOMM22, TOMM34, TOMM40, TOMM40L, TOMM5, TOMM6, TOMM7, TOMM70, TONSL, TOP1, TOP1MT, TOP2A, TOP2B, TOP3A, TOP3B, TOP6BL, TOPAZ1, TOPBP1, TOPORS, TOR1A, TOR1AIP1, TOR1AIP2, TOR1B, TOR2A,
TOR3A, TOR4A, TOX, TOX2, TOX3, TOX4, TP53, TP53AIP1, TP53BP1, TP53BP2, TP53I11, TP53I13, TP53I3, TP53INP1, TP53INP2, TP53RK, TP53TG3, TP53TG5, TP63, TP73, TPBG, TPBGL, TPCN1, TPCN2, TPD52,
TPD52L1, TPD52L2, TPGS1, TPGS2, TPH1, TPH2, TPI1, TPK1, TPM1, TPM2, TPM3, TPM4, TPMT, TPO, TPP1, TPP2, TPPP, TPPP2, TPPP3, TPR, TPRA1, TPRG1, TPRG1L, TPRKB, TPRN,
TPRX1, TPSAB1, TPSB2, TPSD1, TPSG1, TPST1, TPST2, TPT1, TPTE, TPX2, TRA2A, TRA2B, TRABD, TRABD2A, TRABD2B, TRAC, TRADD, TRAF1, TRAF2, TRAF3, TRAF3IP2, TRAF3IP3, TRAF4, TRAF5, TRAF6,
TRAF7, TRAFD1, TRAIP, TRAJ1, TRAJ10, TRAJ11, TRAJ12, TRAJ13, TRAJ14, TRAJ18, TRAJ2, TRAJ20, TRAJ21, TRAJ22, TRAJ23, TRAJ25, TRAJ26, TRAJ27, TRAJ28, TRAJ29, TRAJ3, TRAJ30, TRAJ31, TRAJ32, TRAJ33,
TRAJ35, TRAJ37, TRAJ4, TRAJ40, TRAJ41, TRAJ42, TRAJ43, TRAJ44, TRAJ45, TRAJ46, TRAJ48, TRAJ49, TRAJ5, TRAJ50, TRAJ52, TRAJ53, TRAJ54, TRAJ56, TRAJ57, TRAJ59, TRAJ6, TRAJ61, TRAJ7, TRAK1, TRAK2,
TRAM1, TRAM1L1, TRAM2, TRANK1, TRAP1, TRAPPC1, TRAPPC10, TRAPPC11, TRAPPC12, TRAPPC13, TRAPPC14, TRAPPC2, TRAPPC2B, TRAPPC2L, TRAPPC3, TRAPPC3L, TRAPPC4, TRAPPC5, TRAPPC6A, TRAPPC6B, TRAPPC8, TRAPPC9, TRARG1, TRAT1, TRAV10,
TRAV12-1, TRAV12-2, TRAV13-1, TRAV13-2, TRAV14DV4, TRAV16, TRAV17, TRAV18, TRAV2, TRAV25, TRAV26-1, TRAV29DV5, TRAV3, TRAV30, TRAV36DV7, TRAV39, TRAV40, TRAV41, TRAV5, TRAV6, TRAV8-1, TRAV8-2, TRAV8-3, TRAV8-4, TRAV8-6,
TRAV8-7, TRAV9-2, TRBC1, TRBC2, TRBJ2-1, TRBJ2-3, TRBJ2-4, TRBJ2-5, TRBJ2-6, TRBJ2-7, TRBV10-2, TRBV11-1, TRBV12-4, TRBV12-5, TRBV13, TRBV14, TRBV15, TRBV2, TRBV20-1, TRBV20OR9-2, TRBV27, TRBV28, TRBV30, TRBV4-1, TRBV5-1,
TRBV5-3, TRBV5-4, TRBV5-5, TRBV5-6, TRBV5-7, TRBV6-1, TRBV6-2, TRBV6-5, TRBV6-6, TRBV6-7, TRBV6-8, TRBV7-3, TRBV7-4, TRBV9, TRDC, TRDJ1, TRDJ3, TRDMT1, TRDN, TRDV2, TRDV3, TREH, TREM1, TREM2, TREML2,
TREML4, TRERF1, TREX1, TREX2, TRGJP, TRGJP1, TRGJP2, TRGV1, TRGV10, TRGV11, TRGV2, TRGV3, TRGV4, TRGV5, TRGV8, TRGV9, TRH, TRHDE, TRHR, TRIAP1, TRIB1, TRIB2, TRIB3, TRIL, TRIM10,
TRIM11, TRIM13, TRIM14, TRIM15, TRIM16, TRIM16L, TRIM17, TRIM2, TRIM21, TRIM22, TRIM23, TRIM24, TRIM25, TRIM26, TRIM27, TRIM28, TRIM29, TRIM3, TRIM31, TRIM32, TRIM33, TRIM34, TRIM35, TRIM36, TRIM37,
TRIM38, TRIM39, TRIM4, TRIM40, TRIM41, TRIM44, TRIM45, TRIM46, TRIM47, TRIM48, TRIM5, TRIM52, TRIM54, TRIM55, TRIM56, TRIM58, TRIM59, TRIM6, TRIM6-TRIM34, TRIM62, TRIM63, TRIM64C, TRIM65, TRIM66, TRIM67,
TRIM68, TRIM69, TRIM7, TRIM71, TRIM8, TRIM9, TRIML1, TRIML2, TRIO, TRIOBP, TRIP10, TRIP11, TRIP12, TRIP13, TRIP4, TRIP6, TRIQK, TRIR, TRIT1, TRMO, TRMT1, TRMT10A, TRMT10B, TRMT10C, TRMT11,
TRMT112, TRMT13, TRMT1L, TRMT2A, TRMT2B, TRMT44, TRMT5, TRMT6, TRMT61A, TRMT61B, TRMT9B, TRMU, TRNAU1AP, TRNP1, TRNT1, TRO, TROAP, TRPA1, TRPC1, TRPC3, TRPC4, TRPC4AP, TRPC6, TRPC7, TRPM1,
TRPM2, TRPM3, TRPM4, TRPM5, TRPM6, TRPM7, TRPM8, TRPS1, TRPT1, TRPV1, TRPV2, TRPV3, TRPV4, TRPV5, TRPV6, TRRAP, TRUB1, TRUB2, TSACC, TSBP1, TSC1, TSC2, TSC22D1, TSC22D2, TSC22D3,
TSC22D4, TSEN15, TSEN2, TSEN34, TSEN54, TSFM, TSG101, TSGA10, TSGA10IP, TSGA13, TSHR, TSHZ1, TSHZ2, TSHZ3, TSKU, TSLIG1, TSLIG2, TSLIG3A, TSLIG3B, TSLIG3C, TSLP, TSN, TSNARE1, TSNAX, TSNAX-DISC1,
TSNAXIP1, TSPAN1, TSPAN10, TSPAN11, TSPAN12, TSPAN13, TSPAN14, TSPAN15, TSPAN16, TSPAN17, TSPAN18, TSPAN19, TSPAN2, TSPAN3, TSPAN31, TSPAN32, TSPAN33, TSPAN4, TSPAN5, TSPAN6, TSPAN7, TSPAN8, TSPAN9, TSPEAR, TSPO,
TSPO2, TSPOAP1, TSPYL1, TSPYL2, TSPYL4, TSPYL5, TSR1, TSR2, TSR3, TSSC4, TSSK3, TSSK6, TST, TSTD1, TSTD2, TSTD3P, TTBK1, TTBK2, TTC1, TTC12, TTC13, TTC14, TTC16, TTC17, TTC19,
TTC21A, TTC21B, TTC22, TTC23, TTC23L, TTC24, TTC27, TTC28, TTC29, TTC3, TTC31, TTC32, TTC33, TTC34, TTC38, TTC39A, TTC39B, TTC39C, TTC4, TTC5, TTC6, TTC7A, TTC7B, TTC8, TTC9,
TTC9B, TTC9C, TTF1, TTF2, TTI1, TTI2, TTK, TTL, TTLL1, TTLL10, TTLL11, TTLL12, TTLL13, TTLL3, TTLL4, TTLL5, TTLL6, TTLL7, TTLL8, TTLL9, TTN, TTPA, TTPAL, TTR, TTYH1,
TTYH2, TTYH3, TUB, TUBA1A, TUBA1B, TUBA1C, TUBA4A, TUBA4B, TUBA8, TUBAL3, TUBB, TUBB1, TUBB2A, TUBB2B, TUBB3, TUBB4A, TUBB4B, TUBB6, TUBB8, TUBD1, TUBE1, TUBG1, TUBG2, TUBGCP2, TUBGCP3,
TUBGCP4, TUBGCP5, TUBGCP6, TUFM, TUFT1, TULP1, TULP2, TULP3, TULP4, TUNAR, TUSC1, TUSC2, TUSC3, TUT1, TUT4, TUT7, TVP23A, TVP23B, TVP23C, TWF1, TWF2, TWIST1, TWIST2, TWNK, TWSG1,
TXK, TXLNA, TXLNB, TXLNG, TXN, TXN2, TXNDC11, TXNDC12, TXNDC15, TXNDC16, TXNDC17, TXNDC2, TXNDC5, TXNDC8, TXNDC9, TXNIP, TXNL1, TXNL4A, TXNL4B, TXNRD1, TXNRD2, TXNRD3, TYK2, TYMP, TYMS,
TYR, TYRO3, TYROBP, TYRP1, TYSND1, TYW1, TYW1B, TYW2, TYW3, TYW5, TZMP1, U2AF1L4, U2AF2, U2SURP, UACA, UAP1, UAP1L1, UBA1, UBA2, UBA3, UBA5, UBA52, UBA6, UBA7, UBAC1,
UBAC2, UBALD1, UBALD2, UBAP1, UBAP1L, UBAP2, UBAP2L, UBASH3A, UBASH3B, UBB, UBC, UBE2A, UBE2B, UBE2C, UBE2D1, UBE2D2, UBE2D3, UBE2D4, UBE2E1, UBE2E2, UBE2E3, UBE2F, UBE2F-SCLY, UBE2G1, UBE2G2,
UBE2H, UBE2I, UBE2J1, UBE2J2, UBE2K, UBE2L3, UBE2L5, UBE2L6, UBE2M, UBE2N, UBE2O, UBE2Q1, UBE2Q2, UBE2Q2P16, UBE2QL1, UBE2R2, UBE2S, UBE2T, UBE2U, UBE2V1, UBE2V2, UBE2W, UBE2Z, UBE3A, UBE3B,
UBE3C, UBE3D, UBE4A, UBE4B, UBFD1, UBIAD1, UBL3, UBL4A, UBL5, UBL7, UBLCP1, UBN1, UBN2, UBOX5, UBP1, UBQLN1, UBQLN2, UBQLN4, UBR1, UBR2, UBR3, UBR4, UBR5, UBR7, UBTD1,
UBTD2, UBTF, UBXN1, UBXN10, UBXN11, UBXN2A, UBXN2B, UBXN4, UBXN6, UBXN7, UBXN8, UCHL1, UCHL3, UCHL5, UCK1, UCK2, UCKL1, UCN, UCN2, UCN3, UCP1, UCP2, UCP3, UEVLD, UFC1,
UFD1, UFL1, UFM1, UFSP1, UFSP2, UGCG, UGDH, UGGT1, UGGT2, UGP2, UGT1A6, UGT1A7, UGT1A9, UGT2A3, UGT2B10, UGT2B11, UGT2B15, UGT2B28, UGT2B4, UGT2B7, UGT3A1, UGT3A2, UGT8, UHMK1, UHRF1,
UHRF2, UIMC1, ULBP1, ULBP2, ULBP3, ULK1, ULK2, ULK3, ULK4, UMAD1, UMODL1, UMPS, UNC119, UNC119B, UNC13A, UNC13B, UNC13C, UNC13D, UNC45A, UNC45B, UNC50, UNC5A, UNC5B, UNC5C, UNC5CL,
UNC5D, UNC79, UNC80, UNC93B1, UNCX, UNG, UNK, UNKL, UPB1, UPF1, UPF2, UPF3A, UPF3B, UPK2, UPK3A, UPK3B, UPK3BL1, UPP1, UPP2, UPRT, UQCC1, UQCC2, UQCC3, UQCC4, UQCC5,
UQCC6, UQCR10, UQCR11, UQCRB, UQCRC1, UQCRC2, UQCRFS1, UQCRH, UQCRHL, UQCRQ, URAD, URB1, URB2, URGCP, URGCP-MRPS24, URI1, URM1, UROD, UROS, USB1, USE1, USF1, USF2, USF3, USH1C,
USH1G, USH2A, USHBP1, USO1, USP1, USP10, USP11, USP12, USP13, USP14, USP15, USP16, USP17L2, USP17L23, USP17L24, USP18, USP19, USP2, USP20, USP21, USP22, USP24, USP25, USP27X, USP28,
USP3, USP30, USP31, USP32, USP33, USP34, USP35, USP36, USP37, USP38, USP39, USP4, USP40, USP41P, USP42, USP43, USP44, USP45, USP46, USP47, USP48, USP49, USP5, USP50, USP51,
USP53, USP54, USP6, USP6NL, USP7, USP8, USP9X, USPL1, UST, UTF1, UTP11, UTP14A, UTP14C, UTP15, UTP18, UTP20, UTP23, UTP25, UTP3, UTP4, UTP6, UTRN, UTS2, UTS2B, UTS2R,
UTY, UVRAG, UVSSA, UXS1, UXT, VAC14, VAMP1, VAMP2, VAMP3, VAMP4, VAMP5, VAMP7, VAMP8, VANGL1, VANGL2, VAPA, VAPB, VARS1, VARS2, VASH1, VASH2, VASN, VASP, VAT1, VAT1L,
VAV1, VAV2, VAV3, VAX1, VAX2, VBP1, VCAM1, VCAN, VCF1, VCF2, VCL, VCP, VCPIP1, VCPKMT, VDAC1, VDAC2, VDAC3, VDR, VEGFA, VEGFB, VEGFC, VEGFD, VENTX, VEPH1, VEZF1,
VEZT, VGF, VGLL1, VGLL2, VGLL3, VGLL4, VHL, VIL1, VILL, VIM, VIP, VIPAS39, VIPR1, VIPR2, VIRMA, VIT, VKORC1, VKORC1L1, VLDLR, VMA12, VMA21, VMA22, VMAC, VMP1, VNN1,
VNN2, VNN3P, VOPP1, VPREB3, VPS11, VPS13A, VPS13B, VPS13C, VPS13D, VPS16, VPS18, VPS25, VPS26A, VPS26B, VPS26C, VPS28, VPS29, VPS33A, VPS33B, VPS35, VPS35L, VPS36, VPS37A, VPS37B, VPS37C,
VPS37D, VPS39, VPS41, VPS45, VPS4A, VPS4B, VPS50, VPS51, VPS52, VPS53, VPS54, VPS72, VPS8, VPS9D1, VRK1, VRK2, VRK3, VRTN, VSIG10, VSIG10L, VSIG4, VSIG8, VSIR, VSNL1, VSTM2A,
VSTM2B, VSTM2L, VSTM4, VSTM5, VSX1, VSX2, VTA1, VTCN1, VTI1A, VTI1B, VTN, VWA1, VWA2, VWA3A, VWA3B, VWA5A, VWA5B1, VWA5B2, VWA7, VWA8, VWC2, VWC2L, VWCE, VWDE, VWF,
VXN, WAC, WAPL, WARS1, WARS2, WAS, WASF1, WASF2, WASF3, WASHC2A, WASHC2C, WASHC3, WASHC4, WASHC5, WASL, WBP1, WBP11, WBP1L, WBP2, WBP2NL, WBP4, WDCP, WDFY1, WDFY2, WDFY3,
WDFY4, WDHD1, WDPCP, WDR1, WDR11, WDR12, WDR13, WDR17, WDR18, WDR19, WDR20, WDR24, WDR25, WDR26, WDR27, WDR3, WDR31, WDR33, WDR35, WDR36, WDR37, WDR38, WDR4, WDR41, WDR43,
WDR44, WDR45, WDR45B, WDR46, WDR47, WDR48, WDR49, WDR5, WDR53, WDR54, WDR55, WDR59, WDR5B, WDR6, WDR62, WDR64, WDR7, WDR70, WDR72, WDR73, WDR74, WDR75, WDR76, WDR77, WDR81,
WDR82, WDR83, WDR83OS, WDR86, WDR87, WDR88, WDR89, WDR90, WDR91, WDR93, WDR97, WDSUB1, WDTC1, WEE1, WFDC1, WFDC10A, WFDC13, WFDC2, WFDC3, WFDC8, WFIKKN1, WFIKKN2, WFS1, WHAMM, WHR1,
WHRN, WIF1, WIPF1, WIPF2, WIPF3, WIPI1, WIPI2, WIZ, WLS, WNK1, WNK2, WNK3, WNK4, WNT1, WNT10A, WNT10B, WNT11, WNT16, WNT2, WNT2B, WNT3, WNT3A, WNT4, WNT5A, WNT5B,
WNT6, WNT7A, WNT7B, WNT8A, WNT8B, WNT9A, WNT9B, WRAP53, WRAP73, WRN, WRNIP1, WSB1, WSB2, WSCD1, WSCD2, WT1, WTAP, WTIP, WWC1, WWC2, WWC3, WWOX, WWP1, WWP2, WWTR1,
XAB2, XAF1, XBP1, XCL1, XCL2, XCR1, XDH, XG, XIAP, XIRP1, XIRP2, XK, XKR3, XKR4, XKR5, XKR6, XKR7, XKR8, XKR9, XKRX, XPA, XPC, XPNPEP1, XPNPEP2, XPNPEP3,
XPO1, XPO4, XPO5, XPO6, XPO7, XPOT, XPR1, XRCC1, XRCC2, XRCC3, XRCC4, XRCC5, XRCC6, XRN1, XRN2, XRRA1, XTBD1, XXYLT1, XYLB, XYLT1, XYLT2, YAE1, YAF2, YAP1, YARS1,
YARS2, YBEY, YBX1, YBX2, YBX3, YDJC, YEATS2, YEATS4, YES1, YIF1A, YIF1B, YIPF1, YIPF2, YIPF3, YIPF4, YIPF5, YIPF6, YIPF7, YJEFN3, YJU2, YJU2B, YKT6, YLPM1, YME1L1, YOD1,
YPEL1, YPEL2, YPEL3, YPEL4, YPEL5, YRDC, YTHDC1, YTHDC2, YTHDF1, YTHDF2, YTHDF3, YWHAB, YWHAE, YWHAG, YWHAH, YWHAQ, YWHAZ, YY1, YY1AP1, ZACN, ZAN, ZAP70, ZAR1, ZAR1L, ZBBX,
ZBED1, ZBED10P, ZBED11, ZBED3, ZBED4, ZBED5, ZBED6, ZBED8, ZBED8L, ZBP1, ZBTB1, ZBTB10, ZBTB11, ZBTB12, ZBTB14, ZBTB16, ZBTB17, ZBTB18, ZBTB2, ZBTB20, ZBTB21, ZBTB22, ZBTB24, ZBTB25, ZBTB26,
ZBTB3, ZBTB32, ZBTB33, ZBTB34, ZBTB35, ZBTB37, ZBTB38, ZBTB39, ZBTB4, ZBTB40, ZBTB41, ZBTB42, ZBTB43, ZBTB44, ZBTB45, ZBTB46, ZBTB47, ZBTB48, ZBTB49, ZBTB5, ZBTB6, ZBTB7A, ZBTB7B, ZBTB7C, ZBTB8A,
ZBTB8B, ZBTB9, ZC2HC1A, ZC2HC1C, ZC3H10, ZC3H11A, ZC3H11D, ZC3H12A, ZC3H12B, ZC3H12C, ZC3H12D, ZC3H13, ZC3H14, ZC3H15, ZC3H18, ZC3H3, ZC3H4, ZC3H6, ZC3H7A, ZC3H7B, ZC3H8, ZC3HAV1, ZC3HAV1L, ZC3HC1, ZC4H2,
ZCCHC10, ZCCHC12, ZCCHC13, ZCCHC14, ZCCHC17, ZCCHC18, ZCCHC2, ZCCHC24, ZCCHC3, ZCCHC4, ZCCHC7, ZCCHC8, ZCCHC9, ZCRB1, ZCWPW1, ZCWPW2, ZDBF2, ZDHHC1, ZDHHC11, ZDHHC12, ZDHHC13, ZDHHC14, ZDHHC15, ZDHHC16, ZDHHC17,
ZDHHC18, ZDHHC19, ZDHHC2, ZDHHC20, ZDHHC21, ZDHHC22, ZDHHC23, ZDHHC24, ZDHHC3, ZDHHC4, ZDHHC5, ZDHHC6, ZDHHC7, ZDHHC8, ZDHHC9, ZEB1, ZEB2, ZER1, ZFAND1, ZFAND2A, ZFAND2B, ZFAND3, ZFAND4, ZFAND5, ZFAND6,
ZFAT, ZFC3H1, ZFHX2, ZFHX3, ZFHX4, ZFP1, ZFP14, ZFP2, ZFP28, ZFP3, ZFP30, ZFP36, ZFP36L1, ZFP36L2, ZFP37, ZFP41, ZFP42, ZFP57, ZFP62, ZFP64, ZFP69, ZFP69B, ZFP82, ZFP90, ZFP91,
ZFP91-CNTF, ZFP92, ZFPL1, ZFPM1, ZFPM2, ZFR, ZFR2, ZFTA, ZFTRAF1, ZFX, ZFY, ZFYVE1, ZFYVE16, ZFYVE19, ZFYVE21, ZFYVE26, ZFYVE27, ZFYVE28, ZFYVE9, ZG16B, ZGLP1, ZGPAT, ZGRF1, ZHX1, ZHX1-C8orf76,
ZHX2, ZHX3, ZIC1, ZIC2, ZIC3, ZIC4, ZIC5, ZIK1, ZIM2, ZKSCAN1, ZKSCAN2, ZKSCAN3, ZKSCAN4, ZKSCAN5, ZKSCAN7, ZKSCAN8, ZMAT1, ZMAT2, ZMAT3, ZMAT4, ZMAT5, ZMIZ1, ZMIZ2, ZMPSTE24, ZMYM1,
ZMYM2, ZMYM3, ZMYM4, ZMYM5, ZMYM6, ZMYND10, ZMYND11, ZMYND12, ZMYND15, ZMYND19, ZMYND8, ZNF10, ZNF100, ZNF101, ZNF106, ZNF107, ZNF112, ZNF114, ZNF117, ZNF12, ZNF121, ZNF124, ZNF132, ZNF133, ZNF134,
ZNF135, ZNF136, ZNF138, ZNF14, ZNF140, ZNF141, ZNF142, ZNF143, ZNF146, ZNF148, ZNF155, ZNF16, ZNF160, ZNF165, ZNF169, ZNF17, ZNF174, ZNF175, ZNF177, ZNF18, ZNF180, ZNF181, ZNF182, ZNF184, ZNF185,
ZNF189, ZNF19, ZNF195, ZNF197, ZNF2, ZNF20, ZNF200, ZNF202, ZNF205, ZNF207, ZNF211, ZNF212, ZNF213, ZNF214, ZNF215, ZNF217, ZNF219, ZNF22, ZNF221, ZNF222, ZNF223, ZNF224, ZNF225, ZNF226, ZNF227,
ZNF229, ZNF23, ZNF230, ZNF232, ZNF233, ZNF234, ZNF235, ZNF236, ZNF239, ZNF24, ZNF248, ZNF25, ZNF250, ZNF251, ZNF253, ZNF254, ZNF256, ZNF26, ZNF260, ZNF263, ZNF264, ZNF266, ZNF267, ZNF268, ZNF273,
ZNF274, ZNF275, ZNF276, ZNF277, ZNF28, ZNF280A, ZNF280B, ZNF280C, ZNF280D, ZNF281, ZNF282, ZNF283, ZNF284, ZNF285, ZNF286A, ZNF286B, ZNF287, ZNF292, ZNF296, ZNF3, ZNF30, ZNF300, ZNF302, ZNF304, ZNF311,
ZNF316, ZNF317, ZNF318, ZNF319, ZNF32, ZNF320, ZNF321P, ZNF322, ZNF324, ZNF324B, ZNF326, ZNF329, ZNF331, ZNF333, ZNF334, ZNF335, ZNF337, ZNF33A, ZNF33B, ZNF34, ZNF341, ZNF343, ZNF345, ZNF346, ZNF347,
ZNF35, ZNF350, ZNF354A, ZNF354B, ZNF354C, ZNF358, ZNF362, ZNF365, ZNF366, ZNF367, ZNF37A, ZNF382, ZNF383, ZNF384, ZNF385A, ZNF385B, ZNF385C, ZNF385D, ZNF391, ZNF394, ZNF395, ZNF396, ZNF397, ZNF398, ZNF404,
ZNF407, ZNF408, ZNF41, ZNF410, ZNF414, ZNF416, ZNF417, ZNF418, ZNF419, ZNF420, ZNF423, ZNF425, ZNF426, ZNF428, ZNF429, ZNF43, ZNF430, ZNF431, ZNF432, ZNF433, ZNF436, ZNF438, ZNF439, ZNF44, ZNF440,
ZNF441, ZNF442, ZNF443, ZNF444, ZNF445, ZNF446, ZNF449, ZNF45, ZNF451, ZNF460, ZNF461, ZNF462, ZNF467, ZNF468, ZNF469, ZNF470, ZNF473, ZNF474, ZNF48, ZNF480, ZNF483, ZNF484, ZNF485, ZNF486, ZNF487,
ZNF488, ZNF490, ZNF491, ZNF492, ZNF493, ZNF496, ZNF497, ZNF500, ZNF501, ZNF502, ZNF503, ZNF506, ZNF507, ZNF510, ZNF511, ZNF511-PRAP1, ZNF512, ZNF512B, ZNF513, ZNF514, ZNF516, ZNF517, ZNF518A, ZNF518B, ZNF519,
ZNF521, ZNF524, ZNF525, ZNF526, ZNF527, ZNF528, ZNF529, ZNF530, ZNF532, ZNF536, ZNF540, ZNF541, ZNF543, ZNF544, ZNF546, ZNF547, ZNF548, ZNF549, ZNF551, ZNF552, ZNF554, ZNF555, ZNF556, ZNF557, ZNF558,
ZNF559, ZNF561, ZNF562, ZNF563, ZNF564, ZNF565, ZNF566, ZNF567, ZNF568, ZNF569, ZNF57, ZNF570, ZNF571, ZNF572, ZNF573, ZNF574, ZNF575, ZNF576, ZNF577, ZNF578, ZNF579, ZNF580, ZNF581, ZNF582, ZNF583,
ZNF584, ZNF585A, ZNF585B, ZNF586, ZNF587, ZNF587B, ZNF589, ZNF592, ZNF593, ZNF594, ZNF595, ZNF596, ZNF597, ZNF598, ZNF599, ZNF600, ZNF605, ZNF606, ZNF607, ZNF608, ZNF609, ZNF610, ZNF611, ZNF613, ZNF614,
ZNF615, ZNF616, ZNF618, ZNF619, ZNF620, ZNF621, ZNF622, ZNF623, ZNF625-ZNF20, ZNF626, ZNF627, ZNF628, ZNF629, ZNF630, ZNF638, ZNF639, ZNF641, ZNF644, ZNF646, ZNF648, ZNF649, ZNF652, ZNF653, ZNF654, ZNF655,
ZNF658, ZNF66, ZNF660, ZNF664, ZNF665, ZNF667, ZNF668, ZNF669, ZNF670, ZNF670-ZNF695, ZNF671, ZNF672, ZNF674, ZNF675, ZNF677, ZNF678, ZNF680, ZNF681, ZNF682, ZNF683, ZNF684, ZNF687, ZNF688, ZNF689, ZNF69,
ZNF691, ZNF692, ZNF695, ZNF696, ZNF697, ZNF699, ZNF7, ZNF70, ZNF700, ZNF701, ZNF703, ZNF704, ZNF705A, ZNF706, ZNF707, ZNF708, ZNF709, ZNF71, ZNF710, ZNF711, ZNF713, ZNF714, ZNF716, ZNF717, ZNF718,
ZNF721, ZNF724, ZNF726, ZNF730, ZNF732, ZNF736, ZNF737, ZNF738, ZNF74, ZNF740, ZNF746, ZNF747, ZNF749, ZNF750, ZNF75A, ZNF75D, ZNF76, ZNF761, ZNF763, ZNF764, ZNF765, ZNF766, ZNF768, ZNF77, ZNF770,
ZNF771, ZNF772, ZNF773, ZNF774, ZNF775, ZNF776, ZNF777, ZNF778, ZNF780A, ZNF780B, ZNF781, ZNF782, ZNF783, ZNF784, ZNF785, ZNF786, ZNF787, ZNF788P, ZNF789, ZNF79, ZNF790, ZNF791, ZNF792, ZNF793, ZNF799,
ZNF8, ZNF80, ZNF800, ZNF804A, ZNF804B, ZNF805, ZNF808, ZNF81, ZNF813, ZNF814, ZNF816, ZNF821, ZNF823, ZNF827, ZNF829, ZNF83, ZNF830, ZNF831, ZNF835, ZNF836, ZNF837, ZNF839, ZNF84, ZNF841, ZNF843,
ZNF844, ZNF845, ZNF846, ZNF85, ZNF850, ZNF852, ZNF853, ZNF860, ZNF862, ZNF865, ZNF875, ZNF878, ZNF879, ZNF880, ZNF888, ZNF891, ZNF90, ZNF91, ZNF92, ZNF93, ZNFX1, ZNG1A, ZNG1B, ZNG1C, ZNG1E,
ZNG1F, ZNHIT1, ZNHIT2, ZNHIT3, ZNHIT6, ZNRD2, ZNRF1, ZNRF2, ZNRF3, ZP1, ZP2, ZP3, ZPBP, ZPBP2, ZPLD1, ZPR1, ZRANB1, ZRANB2, ZRANB3, ZRSR2, ZSCAN1, ZSCAN10, ZSCAN12, ZSCAN16, ZSCAN18,
ZSCAN2, ZSCAN20, ZSCAN21, ZSCAN22, ZSCAN23, ZSCAN25, ZSCAN26, ZSCAN29, ZSCAN30, ZSCAN31, ZSCAN32, ZSCAN5A, ZSCAN5C, ZSCAN9, ZSWIM1, ZSWIM2, ZSWIM3, ZSWIM4, ZSWIM5, ZSWIM6, ZSWIM7, ZSWIM8, ZSWIM9, ZUP1, ZW10,
ZWILCH, ZWINT, ZXDA, ZXDB, ZXDC, ZYG11A, ZYG11B, ZYX, ZZEF1, ZZZ3

Transcription factor: SMARCA4 (SWI/SNF related BAF chromatin remodeling complex subunit ATPase 4)
